Relations of Homo sapiens MOCS3 in curated interaction databases, through Pathway Commons

MOCS3 interacts with ALX3 (IntAct/BioGRID) [PMID 28514442, 33961781]; ATXN1 (IntAct) [PMID 32814053]; BTLA (BioGRID) [PMID 33961781]; C9orf78 (BioGRID) [PMID 35241646]; CA10 (BioGRID) [PMID 33961781]; CBR1 (DIP) [PMID 21209336]; CLPB (BioGRID) [PMID 33961781]; CSE1L (DIP) [PMID 21209336]; CTU1 (DIP) [PMID 21209336]; DDX39A (BioGRID) [PMID 32393512]; DDX6 (DIP) [PMID 21209336]; DYNC2H1 (IntAct/BioGRID) [PMID 28514442, 33961781]; E2F1 (BIND) [PMID 12808131]; EEF1AKMT3 (BioGRID) [PMID 33961781]; EFNA2 (BioGRID) [PMID 33961781]; ELAVL1 (DIP) [PMID 21209336]; ELP1 (DIP) [PMID 21209336]; EXOSC6 (BIND/BioGRID) [PMID 15231747]; FAS (BioGRID) [PMID 26186194]; FBXL18 (IntAct/BioGRID) [PMID 28514442, 33961781]; GXYLT1 (BioGRID) [PMID 33961781]; HERC4 (IntAct/BioGRID) [PMID 28514442, 33961781]; HERC5 (BioGRID) [PMID 35671810]; HNF4A (BIND) [PMID 14988562]; HPX (DIP) [PMID 21209336].
MOCS3 interacts with HSPA6 (IntAct/BioGRID) [PMID 28514442]; HSPA8 (BioGRID) [PMID 33961781]; IL12RB1 (BioGRID) [PMID 33961781]; IRF3 (BioGRID) [PMID 33961781]; ISX (BioGRID) [PMID 33961781]; KLC2 (IntAct/BioGRID) [PMID 28514442, 33961781]; KLK15 (BioGRID) [PMID 33961781]; KLK5 (BioGRID) [PMID 33961781]; KRTAP10-8 (BioGRID) [PMID 25416956]; LCN2 (DIP) [PMID 21209336]; LIN9 (IntAct/BioGRID) [PMID 28514442, 33961781]; MAX (BIND) [PMID 12808131]; MGARP (BioGRID) [PMID 33961781]; MYC (BIND) [PMID 12808131]; NMI (BioGRID) [PMID 26186194]; NOTCH2NLA (BioGRID) [PMID 25416956]; NSUN2 (DIP) [PMID 21209336]; NUBP2 (BioGRID) [PMID 33961781]; NUP160 (DIP) [PMID 21209336]; NXF1 (DIP) [PMID 21209336]; OGT (DIP) [PMID 21209336]; OIT3 (BioGRID) [PMID 33961781]; PLEKHA4 (BioGRID) [PMID 31091453]; POMK (IntAct/BioGRID) [PMID 26186194, 28514442, 33961781]; PRKN (BioGRID) [PMID 35256949].
MOCS3 interacts with PRPF8 (DIP) [PMID 21209336]; RANGAP1 (DIP) [PMID 21209336]; RNF20 (DIP) [PMID 21209336]; RSPH9 (IntAct/BioGRID) [PMID 26186194, 28514442, 33961781]; S100A2 (BioGRID) [PMID 33961781]; SACS (IntAct/BioGRID) [PMID 28514442, 33961781]; SERBP1 (DIP) [PMID 21209336]; SULT2B1 (BioGRID) [PMID 35831314]; TAF1 (BIND) [PMID 12808131]; TARDBP (IntAct) [PMID 32814053]; TF (DIP) [PMID 21209336]; TRIM67 (BioGRID) [PMID 36215168]; UPF1 (DIP) [PMID 21209336]; URM1 (IntAct/DIP) [PMID 21209336]; USP15 (DIP) [PMID 21209336]; USP47 (DIP) [PMID 21209336]; VEGFD (BioGRID) [PMID 26186194, 33961781]; VPS16 (IntAct/BioGRID) [PMID 28514442]; VSX1 (BioGRID) [PMID 26186194]; XRN2 (BIND/IntAct/BioGRID) [PMID 15231747]; ZNF252P-AS1 (BioGRID) [PMID 33961781]; ZRANB1 (BioGRID) [PMID 35944360].